Organism: Rattus norvegicus
Source: Rat Genome Database disease ontology annotations
Evidence codes: IDA direct assay; IEP expression pattern; IMP mutant phenotype; ISO sequence orthology

Genes annotated directly (16):
- Actg2 (actin gamma 2, smooth muscle): ISO from ClinVar PMID:25741868
- Adra1a (adrenoceptor alpha 1A): IMP PMID:20886573
- Col1a1 (collagen type I alpha 1 chain): treatment, IEP PMID:23313213
- Col3a1 (collagen type III alpha 1 chain): treatment, IEP PMID:23313213
- Cyp19a1 (cytochrome P450, family 19, subfamily a, polypeptide 1): ISO PMID:21356374
- Eln (elastin): treatment, IEP PMID:23313213
- Foxf1 (forkhead box F1): ISO from ClinVar
- Hif1a (hypoxia inducible factor 1 subunit alpha): IEP PMID:12118092
- Htr2a (5-hydroxytryptamine receptor 2A): IEP PMID:23344575
- Med12 (mediator complex subunit 12): ISO from ClinVar PMID:25741868
- Mmp7 (matrix metallopeptidase 7): treatment, IEP PMID:23313213
- Ngf (nerve growth factor): treatment, IDA PMID:22795377
- Nos3 (nitric oxide synthase 3): IEP PMID:21256554
- Optn (optineurin): IEP PMID:16361812
- Ptgs2 (prostaglandin-endoperoxide synthase 2): ISO from CTD PMID:15311063
- Sod2 (superoxide dismutase 2): IEP PMID:21060756

Disease: bladder neck obstruction
Blocked urine flow through the bladder neck, the narrow internal urethral opening at the base of the URINARY BLADDER. Narrowing or strictures of the URETHRA can be congenital or acquired. It is often observed in males with enlarged PROSTATE glands.
Identifier: DOID:13948
Synonyms: Bladder Outlet Obstruction; obstruction of bladder neck or vesicourethral orifice; urinary bladder neck obstruction
Parent terms: is a urethral obstruction; is a bladder disease; is a urinary tract obstruction
